Compounds and their targets, DrugCentral
Organism: Pneumocystis jirovecii

trimethoprim: Dihydrofolate reductase (DHFR; pIC50 7.04; enzyme)
